GO term: ATP-dependent activity, acting on RNA
Species: Caenorhabditis elegans
Database: Gene Ontology annotations
Description: Catalysis of the reaction: ATP + H2O = ADP + phosphate; this reaction requires the presence of RNA, and it drives another reaction.
Identifier: GO:0008186
Synonyms: ATPase activity, acting on RNA; ATPase, acting on RNA; RNA-dependent adenosinetriphosphatase activity; RNA-dependent ATPase activity
Parent terms: is a ATP-dependent activity
Child terms with annotated genes: RNA helicase activity (51)
Aspect: molecular function
Evidence codes: IDA direct assay

Genes annotated directly (1):
- drh-3 (Helicase ATP-binding domain-containing protein): enables, IDA PMID:20529861

Further genes annotated to more specific terms (51):
rha-1, glh-2, glh-1, glh-3, mog-4, ZK686.2, mel-46, sacy-1, mog-5, vbh-1, C24H12.4, F33D11.10, C46F11.4, ddx-27, ddx-15, ythc-2, snrp-200, ddx-35, skih-2, cgh-1, mog-1, rde-12, hel-1, T26G10.1, ddx-10,
eif-4A3, znfx-1, laf-1, mut-14, inf-1, ddx-52, pgl-1, F57B9.3, ddx-17, Y55F3BR.1, ddx-46, ddx-19, B0511.6, H20J04.4, ZK512.2, F55F8.2, let-355, rha-2, mtr-4, Y94H6A.5, ddx-23, smg-2, Y52E8A.1, glh-4, C08F8.2,
Y54G11A.3
